Organism: Macaca mulatta
Source: Gene Ontology annotations
Aspect: biological process
Evidence codes: IEA electronic annotation

Genes annotated directly (1):
- RIOK2 (RIO kinase 2): involved in, IEA

GO term: positive regulation of ribosomal small subunit export from nucleus
Any process that activates or increases the frequency, rate or extent of ribosomal small subunit export from nucleus.
Identifier: GO:2000208
Synonyms: positive regulation of ribosomal small subunit export from cell nucleus; positive regulation of ribosomal small subunit export out of nucleus; positive regulation of ribosomal small subunit transport from nucleus to cytoplasm; positive regulation of ribosomal small subunit-nucleus export
Parent terms: is a positive regulation of ribosomal subunit export from nucleus; is a regulation of ribosomal small subunit export from nucleus
Regulates: positively regulates ribosomal small subunit export from nucleus
